# cysteine-type endopeptidase activator activity

Organism: Mus musculus
Source: Gene Ontology annotations
Aspect: molecular function
Evidence codes: IBA biological aspect of ancestor; IDA direct assay; IEA electronic annotation; ISO sequence orthology; ISS sequence or structural similarity

Binds to and increases the activity of a cysteine-type endopeptidase.

Genes annotated directly (9):
- Aim2 (absent in melanoma 2): enables, IEA; ISO; ISS (occurs in cytoplasm; has input Casp1) PMID:19158679; ISS (has input Casp1) PMID:19158679; 1 more
- Bad (BCL2-associated agonist of cell death): enables, IDA PMID:19915011; IBA
- Hspd1 (heat shock protein 1 (chaperonin)): enables, IEA; ISO
- Men1 (multiple endocrine neoplasia 1): enables, IDA PMID:14688275
- Nlrp1a (NLR family, pyrin domain containing 1A): enables, ISS; IBA; ISO
- Nlrp1b (NLR family, pyrin domain containing 1B): enables, ISS; IBA; ISO
- Nlrp3 (NLR family, pyrin domain containing 3): enables, ISO
- Pycard (PYD and CARD domain containing): enables, IBA
- Timm50 (translocase of inner mitochondrial membrane 50): enables, IEA; ISO

Identifier: GO:0140608
Parent terms: is a endopeptidase activator activity
